GO term: 'de novo' AMP biosynthetic process
Species: Caenorhabditis elegans
Database: Gene Ontology annotations
Description: The chemical reactions and pathways resulting in the formation of adenosine monophosphate (AMP) from inosine 5'-monophosphate (IMP).
Identifier: GO:0044208
Parent terms: is a AMP biosynthetic process
Aspect: biological process
Evidence codes: IBA biological aspect of ancestor; IEA electronic annotation

Genes annotated directly (2):
- adsl-1 (Adenylosuccinate lyase): involved in, IBA; IEA
- adss-1 (Adenylosuccinate synthetase): involved in, IBA; IEA
